microRNA set: TRAF6 mediated induction of NFkB and MAP kinases upon TLR7/8 or 9 activation
Species: Homo sapiens
Database: miEAA, miRPathDB Reactome mature

microRNAs (39):
hsa-miR-34a-5p hsa-miR-146a-5p hsa-miR-624-5p hsa-miR-892b hsa-miR-34b-3p hsa-miR-3152-3p hsa-miR-6716-5p hsa-miR-9-3p hsa-miR-6766-5p hsa-miR-668-3p hsa-miR-15a-5p hsa-miR-185-5p hsa-miR-1178-3p hsa-miR-2054 hsa-miR-3134 hsa-miR-6760-5p hsa-miR-4509 hsa-miR-493-3p hsa-miR-6756-5p hsa-miR-4744 hsa-miR-125a-5p hsa-miR-423-3p hsa-miR-146b-5p hsa-miR-584-5p hsa-miR-2114-5p
hsa-miR-200b-3p hsa-miR-664b-3p hsa-miR-17-5p hsa-miR-106a-5p hsa-miR-302d-5p hsa-miR-579-3p hsa-miR-21-5p hsa-miR-6853-5p hsa-miR-302b-5p hsa-miR-195-5p hsa-miR-214-3p hsa-miR-451a hsa-miR-6510-5p hsa-miR-5696
